acetaldehyde catabolic process
Escherichia coli K-12, Gene Ontology annotations

The chemical reactions and pathways resulting in the breakdown of acetaldehyde, a colorless, flammable liquid intermediate in the metabolism of alcohol.

Identifier: GO:0046187
Synonyms: acetaldehyde breakdown; acetaldehyde catabolism; acetaldehyde degradation
Parent terms: is a acetaldehyde metabolic process; is a aldehyde catabolic process
Aspect: biological process
Evidence codes: IBA biological aspect of ancestor; IDA direct assay

Genes annotated directly (1):
- adhP (ethanol dehydrogenase/alcohol dehydrogenase): acts upstream of or within, IDA PMID:10406936 | involved in, IBA
